acyclovir
Homo sapiens, DSigDB

Evidence: PubChem bioassay activity

Targets (2):
- ABCB1 (ATP binding cassette subfamily B member 1)
- TDP1 (tyrosyl-DNA phosphodiesterase 1): Potency 0.2593 uM; Potency 0.4467 uM; Potency 0.4528 uM; Potency 0.5081 uM
